# autosomal recessive Mendelian susceptibility to mycobacterial diseases due to complete IFNgammaR2 deficiency

Organism: Homo sapiens
Source: GenCC gene-disease validity submissions

Genes (1):
- IFNGR2 (interferon gamma receptor 2): supportive (autosomal recessive, Orphanet)

Identifier: MONDO:0017900
